GM133
Homo sapiens, Harmonizome dataset BioGPS Cell Line Gene Expression Profiles

Set type: cell line
Association: gene-cell line associations by differential expression of gene across cell lines
Measurement: gene expression by microarray

High expression (729):
HSPB3, MME, ZNF37BP, CEMIP, SERPINB2, PSG7, TNIP3, TNFSF4, PAOX, EVI5, TEAD3, PSG1, PSG3, B3GALT2, PSG4, FANCE, NELL2, RAB23, ZNF451, LRRC2, FBN2, POLI, PSG6, GRAMD1C, BST1,
SENP7, CH25H, VNN1, PSTPIP2, VGLL3, CCDC40, CHMP2B, RAD23B, AFAP1, ATG2B, TMEM254, RPL9, AZI2, ITGB1, TAX1BP1, SLC24A1, BEX1, RBM12B, ZNF23, PRIM2, NEK7, VCPKMT, TMEM267, PCNX4, RPS27A,
ZEB2, PSMC6, CCNT2, MEX3C, DNAJB4, OTUD4, TM4SF20, PRKAA1, MAP4K5, DHX29, GLRX, SMNDC1, TPST1, C5orf22, TMEM47, ELOVL4, ATP2C1, ANAPC10, JMJD1C, CEP290, DBR1, UFL1, RIOK3, CLDND1, EEA1,
PPARD, CEP192, RWDD3, HSPA13, BAG2, APOOL, SPCS3, HDGFL3, ATP11B, C1D, GADD45A, CHN1, CGRRF1, YTHDF3, GNG10, MACIR, UBE2V2, IL6ST, POLR3G, RPL39, GLT8D1, SCP2, RPL36AL, MRPL19, NT5C2,
SACM1L, TUT7, SUCLG2, TMA16, PLAG1, NME7, TNIK, TBCCD1, ABCA1, MARCHF7, AGA, DAAM1, TIMP3, CHSY1, ARFGAP3, BMP2K, CEP112, DIRAS3, HOXD3, IL10RA, PSG9, TRIM9, TGFBR1, LRRN3, TRPC4,
PLSCR4, CAVIN2, PRSS12, SLC24A3, PIAS2, TTC28, DIPK1A, BLZF1, EIF5A2, UBE2W, ACTL6A, EMC2, CDK17, SNX16, ARK2N, APOBEC3G, CMKLR2, HAUS3, RECQL, SLC22A4, COMMD8, ZNF484, RBM7, ARNT2, RND3,
TRIP4, CDC27, RNF11, TTC13, TRIM8, FKBP3, PTX3, ANKRD12, MBD5, RPL23AP7, PRPF18, CSGALNACT2, DPYD, NDUFS4, ABRAXAS2, RPS20, HTR1F, RPS25, ZBTB18, NFYB, ABCA5, DNAJB14, SEC24D, RAP1A, PCNP,
ZNF83, LMAN1, CXCL8, PPP1CB, FRG1, GTF2H5, NAV3, THAP10, LOX, YME1L1, PSG5, ITGA1, MMP1, GPRASP1, PSG2, KIAA0513, NXF3, DENND4A, SLC12A8, FAP, IL24, RORA, COLEC12, ANKRD36, SPATA7,
RCN3, DEPTOR, ADAMTS13, IL1A, TSHB, OXTR, TRAPPC11, AMPD3, HERC4, HIGD1A, DTWD1, RPGRIP1L, PPP1R3C, CUL2, ZEB1, WNT5A, RNF141, TRPC1, GATA6, WDR11, COPZ2, RPL37, MFF, MIS12, RBL1,
SOCS6, LRRFIP2, CRIPT, CENPC, MLF1, PRPF39, SPAG9, NDOR1, DCAF6, IL15, WDR44, MORF4L1, DOP1A, SEC24B, TMED7, ZNF432, SUCO, RPL24, HOXB2, SLF2, ELOVL6, SOD2, PPM1B, SLC2A10, PHF3,
GOLIM4, HIKESHI, NUCKS1, SLC33A1, PIK3C3, LYPLA1, ZNF682, TRA2B, ATP10D, ARSJ, PITPNM3, PDE10A, FBXL5, SOAT1, SHCBP1, TAF11, ARB2A, DNAJC24, APOF, TBCA, HNRNPD, PDZD8, PRR14L, MBD2, MBIP,
MANEA, PLK2, PSMB1, PRKG1, ZNF468, SOCS5, MAD2L1, ZNF226, ADAM12, KCNAB1, CLSTN2, ENTPD7, KCNK2, SCIN, LRRC17, MAB21L1, PAEP, FAT4, TNFAIP6, FABP4, ITGA4, LRP5L, THBS2, ZNF43, PTGER4,
ACAP2, DYNC2LI1, PIGK, ACTR2, ZZZ3, DNAJC13, ACTR3, TVP23B, TMA7, ZNF217, ATP2B1, SCAMP1, EIF2AK3, PHF20, TOP2B, COL5A2, TRIOBP, REV1, PRELID3A, GIN1, SMS, SMC5, ACVR1, VAMP4, KLF9,
ARHGEF12, PGRMC2, RPGRIP1, NSF, MAP3K5, TM2D1, CTBS, IL1B, PACSIN2, C6orf120, C6orf62, JUN, MAP4K3, GMFB, MUC5B, SEC23A, SHOC2, DPM1, FCHSD2, OGFRL1, NDUFC2, APP, MSANTD2, CILK1, KCTD9,
CETN3, MOSPD2, ELOC, F2, SLC1A2, AKAP7, SMAD4, CLDN16, STAG3L4, TMEM204, RGCC, EVC, ABL2, CXCL3, RASGRF1, CLIC2, CCL2, TANC2, CDKL3, KIAA1654, ACTG2, COL6A3, POSTN, COL5A1, RAP2C,
RB1CC1, RCOR3, ADAM10, WT1, B2M, CALM2, PRKD1, KIF23, SRSF11, RCN2, UGGT1, SELENOF, ACADSB, ERICH1, MYL12A, ADAM9, RPL17, TMEM165, HSBP1, UBOX5, UGCG, RPL10A, NUP43, KLHL20, ANGEL2,
ANXA7, TMEM106B, TAF2, LIPA, NUP54, BACH1, ASB1, RP2, MOB1A, MAN2A1, SOCS1, LRP12, TCEA2, VPS4B, SAXO6, EOGT, TACO1, CXCL2, YIPF4, B4GALT5, SMURF2, COL13A1, MAVS, MEIS3P1, RAB4A,
BZW1, APIP, TXNDC9, SAMD4A, PEX3, VBP1, VAMP7, CENPQ, WSB1, PHYH, ANPEP, TRAK2, UBE2D1, OAZ1, MAFF, INO80D, PLXNC1, ZNF528, DCHS1, KRT34, NALF1, SH3BP2, RRAD, LYRM9, AIM2,
ZNF552, IL6, BBS7, ZNF571, NTM, ACSL4, LTBP1, IL1RAP, FBN1, SPA17, FHL3, ZNF76, PAQR3, MATN3, SEC22B, CERNA1, CDC73, TCTN2, EGLN1, CNIH4, YWHAQ, AP1AR, ESF1, DNAAF1, NXT2,
TCP11L1, DCAF4, TAOK3, MYH6, TCF21, IMPACT, NAE1, KCNE1, IL1R1, MORC3, MAGOHB, PPP4R4, RPS8, EHBP1, CHIC2, UBA3, NOAZFP, IER3IP1, MMUT, PDIA3, ANXA2P1, FUBP3, FAM169A, SLC9A5, RSRC1,
PTBP2, CTPS2, APPL1, RPS29, DBF4B, CHIT1, DEK, CLCC1, DDX5, PPP2R3C, BLTP1, KLHL3, ZBTB11, USP3, BCL10, ARMCX6, UTP25, ARMCX1, ANKRA2, RAB11FIP2, ITPRID2, GUCY2D, SLC6A5, ATRN, ZFX,
COPB1, AGPAT3, GSTT2, SULF1, WNT16, NKX2-2, JCAD, GJC1, DBH, NR3C2, ARHGAP29, WASF3, H3C6, MCMBP, ZFAND6, JRKL, WASHC4, ZNF267, CRYZL1, HDAC9, RBM3, NDUFA6, MRPL33, FLI1, PPP3CC,
ASCC3, ARMC8, RAB27B, HNRNPH1, DCK, BIRC2, SCG2, GPR31, FBXO11, REST, FGF2, PNPLA3, CIRBP, RAP1B, NRP1, TAF1B, DKK3, TSPYL4, SMG6, TBP, THOC7, DPP8, TCEAL9, ZNF107, PAPOLA,
ITGA6, TSNAX, RYK, DLG1, SOX18, SLC4A7, MAP3K8, ZNF7, TTF2, EDEM1, HS3ST3A1, EIF3M, TIE1, PELO, UBA2, ZFYVE26, LGALS1, BACE1, KPNA2, DCPH1, PRRG1, SMC3, LZTFL1, CCDC85C, C1orf50,
ECHDC1, WWC2, TPST2, ZBTB3, JOSD1, ARPC5, SMAD2, BMI1, SLC17A3, LY6G6E, ANGPTL7, RBX1, HOXD10, BDKRB1, LDAF1, HSD17B6, FOXF1, SLC2A5, GBP2, SCG5, KCNS3, ADAMTS2, NAV2, ZMYM1, CTNNA3,
RBKS, MED27, NMT2, NUAK1, RASGRP1, PPP1R2, ENOPH1, BTAF1, ECM1, CRIM1, ICAM1, PDCD1LG2, VPS41, CEP63, CHMP5, ACBD3, STX12, HIF1A, DOCK10, NIPSNAP2, SEC61B, NHLRC2, SRR, IQCK, EIF5B,
AIDA, CXCL9, YY1AP1, FXR1, SLC35A5, ODR4, RARB, RRAS, SUB1, TCF12, OR7C2, SPC25, RMI1, MALT1, TASOR, TTC33, RAB28, FAH, ALMS1, GGPS1, LIN37, SLC25A32, GSAP, KYAT3, SEC22A,
RSF1, PLEKHF2, MORF4L2, ATP6AP2, GOLGA8H, ETS2, OR7A10, RSBN1, MST1L, SPPL2B, SIGLEC15, ANGPT1, CYB5B, AK5, FAM76A, GOLGA5, OR7A17, OSGEPL1, CSTF1, PDP1, CCNB1IP1, LARS1, PTGIR, RPL11, SCAF8,
TOR1B, MGAT2, EVA1B, IFT57, PIKFYVE, NAALADL1, LEPR, NECTIN3, CASP4, GBE1, TBCE, SNRNP27, ZFAND5, SEL1L, NFE2L1, KDSR, EHHADH, ADM, IBTK, LRRC40, MIR22HG, CYP2F1, F3, PVT1, STK3,
MUM1, EFCAB11, ATP13A3, TIPRL

Low expression (800):
CARHSP1, LRPPRC, CNPY4, ZNF106, MAPK7, CCDC86, EHMT2, AP5Z1, MGAT1, MRPS34, SDF2, TOMM34, EIF2AK1, QTRT1, MEA1, NFYC, MLX, PLEKHJ1, MCM7, BAZ1B, THEM6, PHACTR4, DPH5, SUPT6H, TMEM147,
ACADVL, MED25, CHMP1A, RPL19, MRPS7, GNAS, DDX41, SUPT5H, GABBR2, NUP62, NAB2, PGAP3, SH3GLB2, C19orf53, CNOT4, DNAJA1, ATP5F1B, CPSF4, CNP, ERGIC3, ARF3, CIAO3, SPATA2, HMGXB3, PEBP1,
CLTB, ASRGL1, CS, SMYD5, B3GAT3, ZNF384, AATF, MSL1, CERS2, AKR1A1, KHSRP, PSME3, AK4, IKBKE, RHOT1, PEF1, GRB2, PMM2, RPAP2, FOLR2, CBX4, RHOG, MEPCE, UBC, GSK3A,
CIC, XAB2, GIGYF2, ADAR, ERP29, ADRM1, MRPL58, ZNF263, RUSC1, ARVCF, SMYD2, RBM10, WIPF2, ARHGEF7, SMARCD1, UBA52, PSMD3, ADD3, GFUS, CARM1, TNPO3, POLDIP2, ACLY, TRAPPC14, NOL9,
TMED1, SENP3, SLC38A7, TMEM106C, TRAF4, IP6K1, RAD23A, SLTM, SSBP3, PPM1G, HIGD2A, CYTH2, ZNF12, STUB1, POLD1, DNAAF5, PIGO, CLTA, LYPLA2P1, APEX2, GPI, LYPLA2, STK25, PTGES2, CHMP7,
NABP2, PTOV1, HUWE1, UPF1, FBXL14, BTNL3, TUFM, MLST8, SMG5, PRDM14, NHEJ1, CALCOCO1, FKBP8, PPP2R5A, ZNF444, NUDC, RNF31, BRD4, FLOT2, ATOSB, GORASP1, DGKZ, DCAF10, CABIN1, TPI1,
ARF5, GRHPR, RANGAP1, TNFAIP1, TMEM39B, MBD3, CYREN, COX6A1, AP2B1, NR4A1, TOMM40, GYS1, MLF2, CCS, ATP5MF, GNB2, AARSD1, THYN1, ABCF1, LRCH4, PIP4K2B, DCTN1, SIGMAR1, USP5, GIPC1,
CTDSPL, FOXK2, ASF1B, ZBTB48, PTMS, RIC8A, NUCLEOLIN, KPTN, UQCRC1, NKIRAS2, SRCAP, NFKBIL1, COASY, CTDSP1, FLII, ATXN2, FAM89B, WDCP, AAAS, SIRT3, MEF2D, EEF1D, SLC25A3, AP1B1, TRIM28,
LSM4, ZNF35, POLR2J, MPDU1, TUSC2, UBAP1, DIAPH1, COQ9, RABIF, BAHD1, ARMC7, PRPSAP2, FBRS, LCN2, EPHX1, DFFA, CAPN10, HLA-DMB, TAF6, BLTP2, AUP1, NDUFA13, THADA, IQSEC1, PABPN1,
MAD2L1BP, RPS5, FIBP, ATP6V0C, SRSF9, EIF3G, ARL6IP4, POLR2A, HELZ, STX10, ITPKC, CREB3, ENO1, TLN1, GABARAP, COPE, BABAM1, SAC3D1, PRKRIP1, CTDNEP1, WIPI2, ANTKMT, TIMM13, ALKBH4, NUBP1,
CASC3, ARMC6, SCAMP3, SLC4A2, EIF3B, IQCE, ACTR1B, CCT3, ZNF207, RETREG3, PLPBP, RPS9, CDK4, ELP5, CSNK2B, PRR15L, HSD17B10, BCKDK, PCBP1, RABEP2, GRWD1, CASKIN2, CSNK1D, PPP6R1, CTNS,
PPP2R1A, NHP2, MINK1, TSR3, ATAD3A, STOML2, USF2, RAB11B, IRF3, TSC22D4, FASTK, GGNBP2, REPIN1, PPME1, CCT7, VDAC1, NR2F6, ORMDL2, VPS4A, CSK, RCE1, SMARCC2, HADHA, RAB5C, RITA1,
UBA1, PTPN9, MRPL12, THAP4, FAM32A, RPS6KB2, TESC, PNPLA2, CD70, PPP2R2A, FXR2, TIMM23, KLC2, ASB8, FAAH, WASF2, TRAF3, LRRFIP1, TENT5C, SF1, CLPP, HSPH1, MC1R, NDUFS3, CDK3,
SLC25A11, RASL10A, EEF1G, ERAL1, CAMK2G, RNF216, DRG2, APEH, SF3B2, PPP1R11, CNOT7, TECR, XPC, RPLP0, TCOF1, CD1A, BCL7B, LIPE, ABCB9, MVK, BORCS6, CCT2, LIG3, TRIM27, THOP1,
TMEM214, KIF1C, MECP2, PEX10, CAD, REX1BD, ZNF580, TTI2, DVL2, IRF2BP1, TTPAL, SRC, TRIM26, TOP3A, PRMT1, TKT, CD83, BRMS1, TAF10, GFOD1, GCDH, HAX1, TLE1, PPP1R14B, TPT1,
MEGF8, TPD52, SF3A2, BAG1, H4C11, REL, COPS6, CSTB, TBC1D9B, ABCF2, HNRNPF, KEAP1, WDR74, PDGFB, PFKL, RPL36, SLC61A1, ECHS1, HMOX2, UFC1, BSPRY, MRPL4, UNC119, ATP6V1F, NOP10,
PSD4, HIPK2, RNF40, TXNRD2, TERF2, ZNF282, PTPA, MPST, INPP5K, MUS81, CPSF1, UCKL1, RBM14, KXD1, AGAP1, SYMPK, EGLN2, HARS1, PCBD1, TMEM109, LARP1, ABT1, TMEM59L, DOHH, EZH1,
UBAC1, ARRB2, NOL6, PLXNB3, TCF15, IER2, PRRC2A, GAS7, RNPEPL1, BICD1, ATP1B3, ITPK1, TADA3, NME1, CCT4, PTBP1, PAK4, GIT1, OGFR, DNAJB1, GLYR1, OR7E37P, PTDSS1, CHD4, IFRD2,
RGS19, LCMT1, ECSIT, PCCB, SEMA3C, PPP5C, FBL, PACSIN3, NONO, SORBS3, ZZEF1, ERCC3, UTP20, AURKAIP1, FOCAD, THOC6, UBTF, PAGR1, KATNIP, HGS, PCNT, UQCRQ, PSMD1, NRGN, LEPROTL1,
POGK, BCAP31, MRPS2, TNFRSF21, CNOT3, EXOSC4, CPNE7, ARPC1B, MYO1B, PGAP6, NUP188, ARPC3, BRD9, DCAF15, AHSA1, SLC5A6, SRRT, ICMT, SH2B2, VTI1B, RPL35, MSRB1, SIRT7, ARIH2, NGLY1,
TCTN3, GPS1, RAB1B, ARAP1, LSM2, RAB3IL1, EEIG1, NELFCD, BTBD2, RPS6KA1, MAZ, COX8A, DHX30, WIZ, KLF3, TRMT61A, TUBG1, MYG1, POLR2J2, SYNGR2, FKBP15, RSL1D1, CALR, DHCR24, GSTK1,
CD320, TUBB, CRLF3, UBE2M, USP21, SND1, ARFRP1, MON1B, STARD3, DEAF1, CLN3, UGGT2, HACL2, TAB1, AEN, HSPD1, SLC39A1, UBE2O, AHDC1, GRINA, NAA10, BRF2, ATP5F1D, POLR3D, ATG101,
ILKAP, COX10, BOP1, AIMP2, SLC52A2, ERCC4, ARHGDIA, MCRS1, BLOC1S1, SCAP, PBX2, SRP14, APRT, ILF3, PHF8, DHX16, OR12D3, RMND5B, GTF2A2, POLR3E, RNF10, F11R, SALL2, RUSC2, KMT2A,
DOLK, DDX54, MFHAS1, EXTL3, MCM3, ARID1A, RBMX, HDGF, STAT3, ADCK2, DNM2, EIF3K, PCGF2, PTPN3, CNPY2, RPS10, ZNF586, MYBL2, PRKCSH, ORAI2, DSG2, ACAP1, SLC5A5, NSMF, DLEU1,
TEX261, KAT6A, MRPL49, HTATIP2, MAT2A, ZC3HAV1, GMPPB, SLC25A22, PSMB6, EIF3I, AP1S1, PALM, PDHA1, SUZ12, SHARPIN, RNASEH2A, ANKRD11, TLE2, BAP1, CYC1, RBM15B, DPH2, DAPK3, DDX39A, JTB,
DHPS, MMP25, AFTPH, TTC1, DNAJB2, ZC3H3, NUP93, SYNPO, INO80B, NDUFB2, PDE1B, SFTPB, HSF1, G3BP1, LMAN2, ENO2, CDK2AP1, NAT10, UNC93B1, TCP1, CDC34, SLC1A5, SHB, ABCB6, NXN,
BCL2L1, NCOR2, VAT1, TMEM63A, RUSF1, FKBP2, RARA, TMBIM6, DGKD, RHOB, XRCC5, HDAC7, KAT7, NOP56, GATAD2A, RNF121, HNRNPR, CDK16, POLR2L, PRCC, ADAM15, HDDC2, LSM1, INTS9, STK24,
MED22, IMMT, NARF, UBAP2, H3-3B, EIF4A3, HECTD3, TSR2, NNAT, USB1, HILPDA, AKAP3, DNAJC11, POU3F2, RPL13A, TNF, VRK3, CBX6, RFX1, THAP11, PHB2, HSPBP1, YTHDF1, CDK5, FAM222B,
TM7SF2, TMX2, PALLD, APOO, GLI2, SCAMP4, RPS6, RNPS1, ZNF143, TMEM208, NCKIPSD, CNNM2, ABCA7, ERF, RBM42, LETM1, GPRC5D, MCM3AP, MAP2K3, MED15, ACTN4, FARSA, NLE1, PLPPR2, TEAD4,
WFDC2, SIVA1, MYO19, SLC5A3, CCNJL, NPRL3, GET3, WRAP53, EPN1, ZNF212, MRPL48, BTNL2, SPSB3, BUD31, MTERF4, TYRO3, NDUFB11, PREB, AGPAT1, TRPV6, RRAGA, SLC38A1, DNAJC4, KMT5A, C12orf43,
TMEM177, SPANXC, ESRRA, R3HCC1, SURF2, HDLBP, AHCY, SEC24C, GCN1, MRPL9, CIZ1, NCDN, IER3, SNRNP70, POLG, SELPLG, FBXL18, PRRC2B, CHTOP, PTPRU, SF3B4, STIP1, SETD5, COPS7A, CCNT1,
M6PR, PGLS, CSNK2A2, WNK1, GAPDH, DUSP3, PAF1, SNRNP25, TRAPPC12, RNF123, NDUFS8, PCBP4, NCLN, DCXR, COX4I1, VARS1, SARS2, MRPL34, P2RX4, HNRNPUL1, BMS1, PPP1R10, SPR, CUL7, DUS1L
